# protein catabolic process in the vacuole (GO:0007039)

Organism: Saccharomyces cerevisiae
Source: YeastEnrichr library GO Biological Process 2018
Set type: genes annotated to a Gene Ontology biological process

Genes (12):
- PRB1 (proteinase B)
- VID22 (Vid22p)
- APE3 (aminopeptidase Y)
- REG1 (protein phosphatase regulator REG1)
- VID28 (glucose-induced degradation complex subunit VID28)
- APE1 (metalloaminopeptidase APE1)
- VID24 (glucose-induced degradation complex subunit VID24)
- YOR062C (uncharacterized protein)
- PRC1 (carboxypeptidase C PRC1)
- PAI3 (Pai3p)
- YKR075C (uncharacterized protein)
- GID10 (Gid10p)
